Organism: Canis lupus familiaris
Source: Gene Ontology annotations
Aspect: biological process
Evidence codes: IEA electronic annotation

Genes annotated directly (1):
- DDAH1 (dimethylarginine dimethylaminohydrolase 1): involved in, IEA

Further genes annotated to more specific terms (3):
EGLN1, HYOU1, PINK1

GO term: negative regulation of cellular response to hypoxia
Any process that stops, prevents or reduces the frequency, rate or extent of cellular response to hypoxia.
Identifier: GO:1900038
Synonyms: down regulation of cellular response to hypoxic stress; down regulation of cellular response to lowered oxygen tension; down-regulation of cellular response to hypoxic stress; down-regulation of cellular response to lowered oxygen tension; downregulation of cellular response to hypoxic stress; downregulation of cellular response to lowered oxygen tension
Parent terms: is a negative regulation of cellular process; is a negative regulation of response to stimulus; is a regulation of cellular response to hypoxia
Regulates: negatively regulates cellular response to hypoxia
Child terms with annotated genes: negative regulation of hypoxia-inducible factor-1alpha signaling pathway (1); negative regulation of hypoxia-induced intrinsic apoptotic signaling pathway (2)
